cell junction assembly
Gallus gallus, Gene Ontology annotations

A cellular process that results in the aggregation, arrangement and bonding together of a set of components to form a cell junction.

Identifier: GO:0034329
Parent terms: is a cellular component assembly; is a cell junction organization
Child terms with annotated genes: cell-cell junction assembly (58); cell-substrate junction assembly (18); synapse assembly (57)
Aspect: biological process
Evidence codes: IEA electronic annotation; ISS sequence or structural similarity

Genes annotated directly (2):
- CAPZA1 (capping actin protein of muscle Z-line alpha subunit 1): involved in, ISS; IEA
- CDC42 (cell division cycle 42): involved in, ISS; IEA

Genes annotated directly: involved in, IEA (8):
CLDN19, GRHL2, MYO9A, OPHN1, SH3BP1, TLN1, TLN2, VMP1

Further genes annotated to more specific terms (128):
CNTNAP1, CDH7, CDH15, FERMT2, SLITRK1, PKP2, BCR, PLXNB2, MARVELD2, DSG2, DBNL, PLXNA2, CBLN3, CDH11, ECT2, GJA5, RHOC, LRP4, PLXNB3, GABRA3, DVL1, LAMC1, CDH19, LOC107050955, PATJ,
NLGN4, GABRA5, HAPLN4, TBCD, GJC3, EFHC2, CADM1, CDHR1, ZNF703, NLGN3, GABRE, CSMD2, SDK2, CDH6, CDH17, FGF13, NLGN1, CDH1, CDH5, ADGRL3, FBF1, PAK2, PIP5K1A, POF1B, PEAK1,
PECAM1, CDH10, KIRREL3, CDH4, C1QL3, DLG1, OCLN, CDH8, GABRA1, MICALL2, VSIG10, RAB7L1, ZDHHC12, FLCN, SRGAP2, PLXNA4, FBXO45, PKP1, C1QL2, TRPV4, GABRB3, DSCAML1, PTPRK, PCDH17, BSN,
MARVELD3, GABRA4, SLC39A9, PKP3, PTPRD, MPDZ, SDK1, NRXN1, CLDN11, CDHR5, PLXND1, FLRT3, GRID2, CDH9, CDH3, COL17A1, NRXN3, JAM3, JUP, RELN, CDH22, CORO2B, VCL, LGI2, WHAMM,
CTNNB1, CD9, FARP1, CDH20, ERBB4, MPP7, PTPRO, CLDN5, PRKCA, GABRA6, LOC414835, CDH2, ACTN2, PCLO, RCC2, GABRG2, CDH13, FN1, CTTN, ZDHHC2, SRC, EGFLAM, GABRG1, DSCAM, CDH12,
PLXNA1, THSD1, THY1
